Compound: hydroquinone
Species: Homo sapiens
Database: DSigDB
Evidence: ChEMBL activity

Targets (6):
- EHMT2 (euchromatic histone lysine methyltransferase 2): Potency 1778.3 nM; Potency 5972.8 nM
- HIF1A (hypoxia inducible factor 1 subunit alpha): Potency 1995.3 nM
- HPGD (15-hydroxyprostaglandin dehydrogenase): Potency 10000.0 nM; Potency 5623.4 nM; Potency 7943.3 nM
- HSD17B10 (hydroxysteroid 17-beta dehydrogenase 10): Potency 1258.9 nM; Potency 398.1 nM
- NFKB1 (nuclear factor kappa B subunit 1): Potency 10000.0 nM
- THPO (thrombopoietin): Potency 12589.3 nM
